Organism: Mus musculus (genes given as human orthologs)
Source: Harmonizome dataset MPO Gene-Phenotype Associations
Set type: phenotype
Association: gene-phenotype associations from phenotyping studies of knockout mice
Measurement: association by various assays depending on phenotype

Genes (87):
- ABL1 (ABL proto-oncogene 1, non-receptor tyrosine kinase)
- ACP2 (acid phosphatase 2, lysosomal)
- AHI1 (Abelson helper integration site 1)
- ASS1 (argininosuccinate synthase 1)
- ASTN1 (astrotactin 1)
- ATOH1 (atonal bHLH transcription factor 1)
- B4GALT2 (beta-1,4-galactosyltransferase 2)
- BDNF (brain derived neurotrophic factor)
- CACNA1A (calcium voltage-gated channel subunit alpha1 A)
- CADPS2 (calcium dependent secretion activator 2)
- CASP3 (caspase 3)
- CCND2 (cyclin D2)
- CDK5 (cyclin dependent kinase 5)
- CEND1 (cell cycle exit and neuronal differentiation 1)
- CEP290 (centrosomal protein 290)
- CERS1 (ceramide synthase 1)
- CTNNA2 (catenin alpha 2)
- CXCL12 (C-X-C motif chemokine ligand 12)
- CXCR4 (C-X-C motif chemokine receptor 4)
- DAB1 (DAB adaptor protein 1)
- DNER (delta/notch like EGF repeat containing)
- DSCAM (DS cell adhesion molecule)
- EGFR (epidermal growth factor receptor)
- EN1 (engrailed homeobox 1)
- EN2 (engrailed homeobox 2)
- ERBB3 (erb-b2 receptor tyrosine kinase 3)
- FIGN (fidgetin, microtubule severing factor)
- FKRP (fukutin related protein)
- FOXC1 (forkhead box C1)
- FOXP2 (forkhead box P2)
- FRS2 (fibroblast growth factor receptor substrate 2)
- GAS1 (growth arrest specific 1)
- GBX2 (gastrulation brain homeobox 2)
- GLI2 (GLI family zinc finger 2)
- GLI3 (GLI family zinc finger 3)
- GNPAT (glyceronephosphate O-acyltransferase)
- GPR37L1 (G protein-coupled receptor 37 like 1)
- GRID2 (glutamate ionotropic receptor delta type subunit 2)
- HTT (huntingtin)
- INPP4A (inositol polyphosphate-4-phosphatase type I A)
- KCNJ6 (potassium inwardly rectifying channel subfamily J member 6)
- KHDRBS1 (KH RNA binding domain containing, signal transduction associated 1)
- LGI1 (leucine rich glioma inactivated 1)
- LMNB2 (lamin B2)
- LMX1A (LIM homeobox transcription factor 1 alpha)
- LRP8 (LDL receptor related protein 8)
- MAP1B (microtubule associated protein 1B)
- MET (MET proto-oncogene, receptor tyrosine kinase)
- MID1 (midline 1)
- MSX2 (msh homeobox 2)
- MYH10 (myosin heavy chain 10)
- NEUROD4 (neuronal differentiation 4)
- NEUROG2 (neurogenin 2)
- NFIA (nuclear factor I A)
- NFIB (nuclear factor I B)
- NPAS3 (neuronal PAS domain protein 3)
- NR1D1 (nuclear receptor subfamily 1 group D member 1)
- NTRK2 (neurotrophic receptor tyrosine kinase 2)
- OTX1 (orthodenticle homeobox 1)
- PAX5 (paired box 5)
- PAX6 (paired box 6)
- PEX2 (peroxisomal biogenesis factor 2)
- PLCB4 (phospholipase C beta 4)
- PLXNB2 (plexin B2)
- POMGNT1 (protein O-linked mannose N-acetylglucosaminyltransferase 1 (beta 1,2-))
- POMK (protein O-mannose kinase)
- POU1F1 (POU class 1 homeobox 1)
- PTF1A (pancreas associated transcription factor 1a)
- PURA (purine rich element binding protein A)
- RELN (reelin)
- RORA (RAR related orphan receptor A)
- RPL27A (ribosomal protein L27a)
- SCN8A (sodium voltage-gated channel alpha subunit 8)
- SERPINE2 (serpin family E member 2)
- SHH (sonic hedgehog signaling molecule)
- SKOR2 (SKI family transcriptional corepressor 2)
- TBATA (thymus, brain and testes associated)
- THRA (thyroid hormone receptor alpha)
- TMEM176B (transmembrane protein 176B)
- TP53 (tumor protein p53)
- UNC5C (unc-5 netrin receptor C)
- VLDLR (very low density lipoprotein receptor)
- WNT1 (Wnt family member 1)
- ZBTB18 (zinc finger and BTB domain containing 18)
- ZIC1 (Zic family zinc finger 1)
- ZIC4 (Zic family zinc finger 4)
- ZNF423 (zinc finger protein 423)

Gene list: abnormal cerebellum development
aberrant or incomplete differentiation of the part of the metencephalon that lies dorsal to the pons and medulla behind the brain stem and controls balance for walking and standing, modulates the force and range of movement and is involved in the learning of motor skills (Mammalian Phenotype Ontology, MP_0000854)
Link: http://www.informatics.jax.org/searches/Phat.cgi?id=MP:0000854
